mRNA alternative polyadenylation
Sus scrofa, Gene Ontology annotations

The process of generating multiple mRNA molecules with variable 3'-end length formation from a given pre-mRNA by differential use of cleavage and polyadenylation signals (pA signals).

Identifier: GO:0110104
Parent terms: is a mRNA 3'-end processing
Aspect: biological process
Evidence codes: IBA biological aspect of ancestor; IEA electronic annotation

Genes annotated directly (2):
- CPSF6 (cleavage and polyadenylation specific factor 6): involved in, IBA
- CPSF7 (cleavage and polyadenylation specific factor 7): involved in, IBA; IEA
